# C5-methylcytidine-containing RNA reader activity

Organism: Rattus norvegicus
Source: Gene Ontology annotations
Aspect: molecular function
Evidence codes: IBA biological aspect of ancestor; IEA electronic annotation; ISO sequence orthology; ISS sequence or structural similarity

A protein adaptor that recognizes and binds an RNA molecule modified by C5-methylcytidine.

Genes annotated directly (4):
- Ybx1 (Y box binding protein 1): enables, ISS; ISO
- Alyref (Aly/REF export factor): enables, ISO
- Ythdf2 (YTH N6-methyladenosine RNA binding protein F2): enables, IEA; ISO
- C1qbp (complement C1q binding protein): enables, IBA; IEA; ISO

Identifier: GO:0062153
Parent terms: is a protein-RNA adaptor activity
